BRILANESTRANT
Homo sapiens, Probes & Drugs

Targets (6):
- CYP2C19 (cytochrome P450 family 2 subfamily C member 19): biochemical pActivity 5.48
- CYP2C9 (cytochrome P450 family 2 subfamily C member 9): biochemical pActivity 5.66
- ESR1 (estrogen receptor 1): degrader, modulator; biochemical pActivity 8.21; cellular pActivity 9.07; drug target
- ESR2 (estrogen receptor 2): biochemical pActivity 8.06
- NR3C1 (nuclear receptor subfamily 3 group C member 1): biochemical pActivity 6.0
- SLC6A3 (solute carrier family 6 member 3): cellular pActivity 5.47
